Organism: Homo sapiens
Source: Enrichr library PFOCR Pathways 2023
Set type: genes read from a pathway figure of a published paper
Resource: https://pfocr.wikipathways.org/

Genes (26):
BCR, CD40, IFNGR1, IFNGR2, IL12RB1, IL12RB2, IL17RC, IL21, IL22, IL22B, IRAK4, ISG15, JAK1, JAK2, LTBR, MALT1, MYD88, NLK, RELA, RELB, SHARPIN, STAT1, STAT3, TIRAP, TLR5,
TYK2

Gene list: PMC6358521 F1
Study: PMC6358521
